Gene set: deregulation of cdk5 in alzheimers disease
Species: Homo sapiens
Database: Harmonizome dataset Biocarta Pathways
Link: http://cgap.nci.nih.gov/Pathways/BioCarta/h_p35alzheimersPathway
Set type: pathway
Association: protein-pathway associations from curated pathways
Measurement: association by literature curation

Genes (7):
GSK3B, MAPT, CDK5, PPP2R5D, CDK5R1, CAPN1, APP
